Organism: Candida albicans SC5314
Source: Candida Genome Database phenotype annotations

Genes whose perturbation gives this phenotype (1):
- CSH3 (Csh3p): null, homozygous diploid, classical genetics PMID:14756779; null, heterozygous diploid, classical genetics PMID:14756779

Phenotype: resistance to chemicals: increased (thialysine)
Parent terms: is a resistance to chemicals: increased
